# Schwartz-Jampel syndrome 1

Organism: Danio rerio
Source: Alliance of Genome Resources disease annotations
Evidence codes: IEA electronic annotation

A syndrome characterized by neuromyotonia and chondrodysplasia that has material basis in hypomorphic mutations in the HSPG2 gene on chromosome 1p36.

Associated genes (1):
- hspg2 (heparan sulfate proteoglycan 2): implicated via orthology, IEA based on HSPG2 (Hsa), Hspg2 (Mmu)

Identifier: DOID:0090005
Synonyms: Aberfeld syndrome; Burton skeletal dysplasia; Burton syndrome; Catel-Hempel syndrome; Catel-Hempel type dysostosis enchondralis metaepiphysaria; Kniest-like dysplasia with pursed lips and ectopia lentis
Parent terms: is a autosomal recessive disease; is a syndrome; is a osteochondrodysplasia; is a Ectopia Lentis; is a Microstomia
